GO0000166 nucleotide binding
Rattus norvegicus, miEAA, miRWalk GO mature

microRNAs (5):
- rno-miR-141-3p
- rno-miR-144-3p
- rno-miR-183-5p
- rno-miR-21-5p
- rno-miR-451-5p
